Disease: combined oxidative phosphorylation deficiency 39
Species: Mus musculus
Database: Alliance of Genome Resources disease annotations
Description: A combined oxidative phosphorylation deficiency that has material basis in homozygous or compound heterozygous mutation in the GFM2 gene on chromosome 5q13.3.
Identifier: DOID:0111475
Synonyms: COXPD39; GFM2-RELATED CONDITION
Parent terms: is a autosomal recessive disease; is a combined oxidative phosphorylation deficiency
Evidence codes: IEA electronic annotation

Associated genes (1):
- Gfm2 (G elongation factor, mitochondrial 2): implicated via orthology, IEA based on GFM2 (Hsa)
